# Nptn

Organism: Mus musculus
Source: miEAA, miRTarBase mature

microRNAs (3):
- mmu-miR-149-5p
- mmu-miR-181a-5p
- mmu-miR-340-5p
